Gene set: brain ischemia; cardiovascular diseases; coronary disease; stroke
Species: Homo sapiens
Database: Harmonizome dataset GAD Gene-Disease Associations
Description: disease cluster belonging to disease group cardiovascular (Genetic Association Database)
Set type: disease
Association: gene-disease associations curated from genetic association studies
Measurement: genetic association by data aggregation from genome-wide association and other genetic association studies

Genes (63):
ABCG2, ADAMTS1, ALOX12B, AP3B1, AQP10, CALM1, COG2, CYBRD1, CYP17A1, CYP2C8, DCC, DMXL2, EIF2AK2, F13A1, FABP2, FCAR, FCRLB, FSTL4, GJA4, GRM8, HEATR5B, HPS1, IL36RN, IL38, ITGAE,
KIF6, KRT5, KRT74, LGALS14, LPA, LY6G5B, MCM10, MKI67, MLF1, MYH15, MYOM3, OR13G1, OR2A25, P2RX6, PALLD, PGLYRP2, PON1, PRKG1, PRRC2A, ROS1, RPLP0P4, S1PR1, SERPINA9, SERPINB8, SGIP1,
SLC26A8, SLC39A7, SNX19, STRN, TAF3, TAS2R50, TMPRSS11B, TOX, VAMP8, VTI1A, WDR31, WDR55, ZNF132
